# common variable immunodeficiency 6

Organism: Mus musculus
Source: Alliance of Genome Resources disease annotations
Evidence codes: IEA electronic annotation

A common variable immunodeficiency that has material basis in homozygous mutation in the CD81 gene on chromosome 11p.

Associated genes (1):
- Cd81 (CD81 antigen): implicated via orthology, IEA based on CD81 (Hsa)

Identifier: DOID:0081149
Synonyms: ANTIBODY DEFICIENCY DUE TO CD81 DEFECT; CD81-RELATED CONDITION; CVID6
Parent terms: is a autosomal recessive disease; is a common variable immunodeficiency
